# autosomal dominant nonsyndromic deafness 17

Organism: Caenorhabditis elegans
Source: Alliance of Genome Resources disease annotations
Evidence codes: IEA electronic annotation

An autosomal dominant nonsyndromic deafness that is characterized by postlingual onset with high frequency progressive hearing loss and has material basis in mutation in the MYH9 gene on chromosome 22q12.

Associated genes (2):
- nmy-1 (Myosin-11): implicated via orthology, IEA based on MYH9 (Hsa)
- nmy-2 (Myosin-11): implicated via orthology, IEA based on MYH9 (Hsa)

Identifier: DOID:0110548
Synonyms: autosomal dominant deafness 17; AUTOSOMAL DOMINANT NONSYNDROMIC HEARING LOSS 17; deafness, autosomal dominant nonsyndromic sensorineural 17; DFNA17; late-onset progressive hereditary hearing impairment due to cochleosaccular degeneration
Parent terms: is a autosomal dominant nonsyndromic deafness; is a MYH-9 related disease
